Organism: Homo sapiens
Source: Enrichr library DisGeNET
Set type: genes associated with a disease
Resource: https://www.disgenet.org

Genes (720):
EDNRA, PHB1, MIR137, MT-CO2, LOC110806263, MET, HT, CASP3, CCN2, PROX1, CSF1, WT1, IL4, CXCL8, ITK, SELL, VCAM1, TICAM2, ZNRF3, INPP4B, JUNB, CYB5R3, DECR1, CREB5, SOCS1,
IGF2, SNAI2, SLCO2B1, WNK1, AFAP1L2, LTBP2, CMPK1, HYOU1, KSR1, ATG16L1, TP53, LRRK2, USF1, MST1, HRAS, NTRK3, NIM1K, HLA-DRB6, CXCR4, XPO5, KIT, TMPRSS4, ZNF395, XPR1, NRAS,
TNC, MYC, CETN1, GNB3, BIRC5, SLC5A8, OPN1LW, LGALS13, XRCC3, PEA15, NIBAN1, VDR, MVD, APP, KLF17, PPARG, AHR, DIRC3, FSD1, HOPX, IL10, TMEM184C, PAK1, GHSR, TG,
MIR197, NDRG2, ERC1, PDPN, SLC16A2, ZFP69B, DNER, KRT19, LMNA, F9, RASSF2, GSK3B, ATF1, NOX4, DACT2, TRAF3IP2, UBE4A, PTGES2, SLIT2, ABI3BP, PLPP1, CD40LG, THBS1, EIF1AX, SIRT1-AS,
PDGFC, PPP6C, HABP2, PJA2, CD74, IFNA1, VDAC1, YAP1, XRCC2, RAD51, TSPO, EIF4E, GPER1, KAT5, GDNF, SLIT3, PTCSC3, RAP1GAP, IFI27, NCAM1, MAPK8, BCAS3, CD44, CTAG1A, MIR449B,
RXRA, MIR204, EZH2, BRCA2, TNFSF10, VEGFC, IL1B, LGALS3, BUB1B, MR1, ATF2, NOTCH1, CMPK2, LPA, RXFP2, CD68, DCTN6, FLCN, HIPK2, CASP8, RAMP1, CHL1, TIMP1, ACVR1B, PTPRJ,
MMP1, TPM3, ARG2, SOCS3, CDK2, CDH6, RBBP4, PDLIM7, EIF2AK2, CAT, GSTK1, MAPK3, RAP2A, TNFRSF11B, ZNF654, CXCL10, LDHA, TFF3, MC1R, KDR, GOT2, LGALS1, GHRH, PTEN, EFNB2,
ITGA5, WNT4, SMUG1, RARA, ELN, BGN, TRIM24, DIO2, CRIP2, PTCH2, SMN1, PDCD1, GSTM1, STC1, TMED7-TICAM2, PIWIL2, CD40, RCAN1, DNM2, AKT1, PRKCQ, CBX7, GATAD2A, AR, ILK,
MMP14, UVRAG, PRDM2, TNF, FGF13, BUB1, PYCARD, SIRT3, STK3, RARB, IL18, PTH, IGF2BP3, LOC646736, XRCC1, PDGFA, KRT20, VTN, YY1AP1, TSHR, FRA16D, BRAF, PRRT2, HLA-C, CRYGD,
MDM2, MS4A1, HPGD, NRP1, RGCC, ATM, PLG, NAT2, FOXA1, KITLG, MIR221, TMT1A, MIB2, RREB1, ICAM1, ALPI, GORASP1, CCKBR, CDKN2A, CDK4, USF2, MIR146A, CLIP2, SLC5A5, CCL20,
CASR, BECN1, ZIC1, SPHK1, GDF1, TPR, PCBP4, EWSR1, IGF1, CPAP, BRD4, DUSP6, ASAH1, PTCH1, HLA-DRB9, FRS2, UBE2C, PTGS2, CDK5, CKAP4, MMUT, CBX5, MMRN1, AURKB, TYMP,
SP4, IAPP, PTCSC2, MIR17, IFNA2, RBMS1, AQP3, EPHB2, ETV6, CCND1, BTG1, BMS1, NR4A1, RTN4IP1, CYP1A1, MADD, STAT3, SGSM3, SCD, LGALS16, CES2, CCR7, FAM107B, EGFR, CTNNB1,
HOXC10, MIR222, LOC105369230, MDM4, DIO1, DIPK2A, SLC26A4, SSH2, LMTK3, HPSE, CYP24A1, SCN10A, SLC22A3, MAP2K7, ESR1, ITCH, TERT, FHIT, FOXO3, PARP1, ATG5, SST, CEACAM1, CCL16, CSE1L,
IDH1, GSTM2, CRIP1, NFKB1, HNF1A, ANKRD36B, SPP1, SAI1, CEACAM5, NTRK1, CHEK2, CREB1, TTF1, EPCAM, BDNF, MYCN, SLC2A1, PKM, LIMK1, TAF1, CDH5, GHRL, DPP4, FBN1, NCOA4,
RUNX2, EPOR, ACLY, CCL2, CDH1, TSC1, NFE2L2, PITX2, CDKN2B, RASSF10, AKT3, GDF15, TXN, NKX2-1, SPRY2, PATZ1, CXCR1, TKTL1, MAGT1, PIK3CB, MIR18A, JUN, CREM, PPP1R13L, TGFA,
TCIM, ACACA, CSF1R, IL13, SERPINA13P, TAS2R38, SPAG9, ZHX2, ANPEP, ZBTB5, RAB40B, CLU, SDHD, DICER1, SMG1, LASP1, S100A9, BAG3, PRKCD, PRKCA, CREB3L2, POMC, TXNIP, ETS1, NRG1,
MT-ND1, MCM5, RXFP1, MIR20A, PIK3CG, MIR145, AURKA, SIRT1, BAX, GAS5, MIR205, IL37, MAP3K8, SYT1, CBX1, PROK1, TIMP4, TRPC1, RELA, TWIST1, GRP, PDZK1IP1, SLC12A9, MIR30D, HPGDS,
PAG1, JUND, FOXI1, NNMT, CSNK2A1, IL32, SETD2, IYD, IRF5, FN1, STK11, PAX8, MIR217, MAPK1, ULBP2, CALCA, GAPDH, ANXA1, CDKN1A, SORT1, PPP1R11, CDSN, IL6, HIF1A, PGF,
ZNF367, IDO1, THRA, IL17RB, CCND2, PSMD9, CCND3, SMAD4, LCN2, IFNA13, INSL3, IMP3, ZNRD2, MMP9, FGFR4, MGMT, SOAT1, PTGDS, ABCB1, MMP2, NME1, FOSB, CCR6, GAS6, CXXC5,
IGF1R, PA2G4, REC8, SEC23B, FBLIM1, LOX, PRDX6, SERPINB5, CAV1, MIR25, FGF2, VEGFA, CSF2, CD47, SOX11, MBTPS1, GOPC, TP63, GOLGA5, AQP4, HGF, DUOX2, SERPINA1, KLLN, CPSF2,
IDH2, EBP, SAGE1, MIR455, IL23A, PTTG1IP, HTC2, CCDC6, ADGRE5, ECM1, MUC1, PRIMA1, MIR106B, TGFB1, DUSP5, BCL2, KRAS, HMGA2, MMP7, CASC2, ZEB1, IL2, SHH, TSC2, VANGL2,
PRKAR1A, HSP90AA1, NECTIN1, INHBE, BCAT2, MEN1, TP73, SOCS4, FGD3, RNH1, EPO, SRC, CCL21, MALAT1, CIB1, SEMA6A, BAAT, SDF4, GPI, S100A1, CCK, ZNF20, LRP1B, TIPARP, THRB,
PCNX2, MIR126, TBX15, SNAI1, VIM, CTNNA1, DKK1, RLN2, NOTCH3, TXNRD2, GRK2, OCA2, TEP1, MIR19A, ERBB2, CDC23, HMGA1, PTTG1, L1CAM, GRB14, MTHFR, FCGBP, FUCA1, TNFRSF13B, ERRFI1,
KCNJ10, MPG, SOSTDC1, TEK, MIR146B, WDR3, CTAG1B, COL11A2, ID1, PDE5A, VEGFD, PROM1, MST1R, TIMP3, MIR150, MIR218-2, PCNA, CDKN1B, TCEAL4, HNRNPD, IQGAP1, SLCO6A1, LINC00312, EPB41L4A, PRDX1,
HSPA5, AKAP4, DKK3, ITGAV, PFKFB3, RASAL1, FOXM1, APRT, S100A4, NR1D1, POU5F1B, MIR23B, SEC62, MIR21, CDH17, ENPP2, PLK1, IL1A, CCDC80, STRN, RPL36A, SMAD3, PPL, POSTN, SMN2,
RAF1, CCNE2, CXCL1, PRSS3, TRIM29, ALK, RECK, TMSB10, S100A8, VTRNA2-1, THY1, SOD3, MT1G, FOXE1, CDH16, ATF4, CYP19A1, GSTP1, EDN1, FAS, TPO, MAP2K1, GSTT1, MLH1, CREBBP,
S100A12, TPCN1, RASSF1, TIMM44, HLTF, FOSL1, TIMP2, SDHB, MCM7, TP53BP1, RET, RPE65, FSD1L, FGFR2, MIR3666, NRP2, CTSB, MICA, OGFR, MIR27A, TCF7L1, STK17B, WWOX, PIK3CD, TMED7,
GLB1, PIK3CA, AKAP9, MIR218-1, RNF139, FGFR1, MIR30A, DDIT3, SELE, FABP4, SHC3, TSG101, FAP, DIAPH1, BCAM, LRRC34, MTOR, S100B, REV1, ID3, KNG1, ALDH1A1, EGF, PHF20, RASSF5,
CAMP, WRN, TACSTD2, RPS6KB1, FYN, PGPEP1, APC, RAB11A, PECAM1, CTSL, ADAMTS1, ARHGAP24, ERCC2, GABPA, ABL1, NPC2, FOS, STAT1, NGF, NAA15

Set: Thyroid carcinoma
